cellular response to salt stress
Mus musculus, Gene Ontology annotations

Any process that results in a change in state or activity of a cell (in terms of movement, secretion, enzyme production, gene expression, etc.) as a result of a stimulus indicating an increase or decrease in the concentration of salt (particularly but not exclusively sodium and chloride ions) in the environment.

Identifier: GO:0071472
Synonyms: cellular response to ionic osmotic stress; cellular salinity response
Parent terms: is a response to salt stress; is a cellular response to osmotic stress
Child terms with annotated genes: cellular hyperosmotic salinity response (22); cellular hypotonic salinity response (4)
Aspect: biological process
Evidence codes: IDA direct assay; IEA electronic annotation; ISO sequence orthology; ISS sequence or structural similarity

Genes annotated directly (3):
- Aqp1 (aquaporin 1): involved in, ISS; IEA; ISO
- Capn3 (calpain 3): involved in, IDA PMID:20460380
- Zfp36l1 (zinc finger protein 36, C3H type-like 1): involved in, IDA PMID:24700863

Further genes annotated to more specific terms (24):
- Slc12a1 (solute carrier family 12, member 1)
- Akt1 (Akt serine/threonine kinase 1)
- Mir9-2 (microRNA 9-2)
- Mir9-1 (microRNA 9-1)
- Mir137 (microRNA 137)
- Fbp1 (fructose bisphosphatase 1)
- Akr1b1 (aldo-keto reductase family 1 member B)
- Mir9-3 (microRNA 9-3)
- Mir29b-1 (microRNA 29b-1)
- Xrcc5 (X-ray repair complementing 5)
- Mir451a (microRNA 451a)
- Mir100 (microRNA 100)
- Mir434 (microRNA 434)
- Fxyd2 (FXYD domain-containing ion transport regulator 2)
- Mir99a (microRNA 99a)
- Mir204 (microRNA 204)
- Pck1 (phosphoenolpyruvate carboxykinase 1, cytosolic)
- Mir29b-2 (microRNA 29b-2)
- Mir29c (microRNA 29c)
- Mir7b (microRNA 7b)
- Slc12a6 (solute carrier family 12, member 6)
- Xrcc6 (X-ray repair cross complementing 6)
- Trpv4 (transient receptor potential cation channel, subfamily V, member 4)
- Mir30b (microRNA 30b)
